NKX2-6 (NK2 homeobox 6)
Homo sapiens, ChEA3 tissue library, retina

Content: genes co-expressed with the factor in samples of this tissue

Co-expressed genes (300):
AC009945.4, CTD-2345M20.2, CBX1P5, HMGN1P11, CTD-2014N11.2, DDX43P3, CH507-254M2.5, UBE2V1P9, RP11-12D5.5, ARSH, RPS4XP23, RP11-415I12.1, RPL7AP12, HMGB1P42, AC092570.3, PPIAP23, RP11-693J15.3, CHCHD2P3, RP11-677O4.4, RP11-84C10.1, RP11-445N18.3, CALM2P4, UBE2NP1, RPL23AP31, TRIM39-RPP21,
RP11-1E1.2, E2F6P1, KRT18P50, AC007229.3, RP11-297B17.2, ABCB10P3, CKS1BP3, RP4-576H24.4, CTD-2233C11.3, RP11-849F2.10, ILF2P2, AHCYP8, RP11-142L4.2, CTB-1144G6.5, RP11-82H13.2, MTRF1LP2, ZNHIT1P1, CTD-2315A10.1, RP11-805F19.4, RP11-11C20.1, QRSL1P1, RPL18AP15, RP11-436H11.1, SLC25A5P3, MICC,
FTMT, CFL1P4, RP11-226L15.1, CTD-2410N18.5, AC005336.5, HMGN2P41, RPS15AP32, RPS4XP20, PEBP1P1, PTCD2P2, RP11-365O16.1, MYOD1, RP1-72A23.3, HMGB1P9, CTAGE6, AC107983.4, RP11-281P11.1, RPL7P31, SEPTIN7P5, CICP19, LL0XNC01-116E7.4, TPT1P7, HNRNPLP1, RP11-710M11.1, PPIAL4D,
CH507-154B10.3, KRT18P28, NR0B1, CCDC54, RP11-20I23.3, NDUFB4P12, DDX6P2, RP11-123M21.2, CTD-2583A14.9, HNRNPUP1, AC003006.7, EIF5AP4, VPS25P1, FTLP5, KRT18P22, CTB-162E12.1, AC090958.1, NUS1P3, AC087650.1, AC011295.1, SEPTIN10P1, WI2-2118C23.2, RP11-101E5.7, NBPF7P, XRCC6P5,
MKI67P1, RP11-57C13.5, PPIAP29, FEM1AP4, KRT81, RP11-357K9.2, FOXE1, HMGN2P8, GAPDHP25, RP11-114F3.2, RPS3AP25, RPS15AP38, CALHM2, HMGN2P32, CROCCP1, EIF5AP2, USP17L3, ST13P15, RP11-289K10.1, RP11-101E3.5, GDF6, AC003005.4, OR2S2, RP11-690C23.5, HMGN2P23,
SEPTIN2P1, RPS15P5, RPSAP9, PPIAP19, GLIS1, RP11-50D9.1, RP11-77K12.1, PHF5AP1, RP11-139G7.1, NDUFC2-KCTD14, CSPG4P13, KRT18P24, TRIM6-TRIM34, TUBB8P3, RP11-598P20.5, PPIAL4A, KRT18P34, RPL12P6, CTB-63M22.1, AC018738.2, CTC-360G5.8, PRSS23, RP5-1119A7.11, XRCC6P2, KRT18P17,
PCOTH, RP11-1042B17.1, YBX1P2, CTD-2207O23.10, TRIM62, ABHD17AP6, HCG4B, CT47B1, SCDP1, PSMB7P1, P2RX6P, TMEM255B, EI24P2, RP5-882O7.4, HMGB1P36, RPSAP5, RP11-67P15.1, KCNIP3, CTAGE13P, APBB1IP, YBX1P10, RP11-550F7.1, IQCJ-SCHIP1, RPL21P11, KRT18P42,
YWHAZP3, NMD3P2, ACTBP8, GS1-44D20.1, RAB9AP1, RAB9AP3, RPL13AP23, HSPB1P1, PLK2, PARP4P2, IFNA8, FOXS1, VCL, LDHAP1, HAUS6P1, TPI1P1, NKX2-5, SYNC, FHOD1, RP11-761N21.2, BRD7P5, RPL21P110, DENND10P1, CKLF-CMTM1, PAICSP3,
ST13P18, RP11-435F13.2, KRTAP2-1, RP4-583P15.14, CCDC190, TPM1, ATOH8, MRPS21P6, RP4-673D20.5, CTC-398G3.1, TAGLN2P1, RP11-434C1.4, CICP1, DOK1, RP11-457K10.2, AL358852.1, AC234582.2, RPL31P2, EEF1B2P8, WNT5B, ARL14, CYP51A1P1, FTH1P15, PLPP4, CTD-2518G19.1,
PAICSP7, FOXC2, CTD-2224J9.7, CALM2P3, GJD3, SNAI1, ISCUP1, RP11-1042B17.2, YBX1P6, NT5C3AP1, ENO1P1, PMS2P10, FAM86DP, GAPDHP40, C1DP4, RP11-366M4.1, IL17F, ABC13-48559800H2.1, GMCL2, RP11-651P23.4, RP1-199J3.5, RPL7AP31, AC015977.5, RP5-998G20.1, FTH1P12,
CGB2, RPL7P34, AC097523.1, GBP1, BORCS7-ASMT, SIX1, COX6A1P3, PRR16, HS6ST1P1, CLIC4P3, LPCAT2, KCNK2, CTB-158E9.2, RP11-27M5.1, CAV1, RP11-350J20.9, TRIM60P14, CTD-2501B8.5, TGFB1I1, CIBAR1P1, ARHGAP18, PPIAP24, RPL38P4, GALNT2, S100A16,
RP11-5P18.10, CFL1, ACOT2, RP11-348H3.2, LGALS1, PARVA, TAGLN2, WBP1LP2, GBP1P1, FHL2, AL928654.7, MICOS10P3, ALG1L6P, AK2P2, PTTG3P, CTD-2516K3.3, SLC26A4, NDUFS5P2, GRK6P1, G6PD, SEM1P1, RP11-108F13.2, AC003002.6, SDC3, IBSP
